Gene set: Morvan's fibrillary chorea
Species: Homo sapiens
Database: Enrichr library Rare Diseases GeneRIF ARCHS4 Predictions
Set type: genes associated with a disease
Resource: https://www.ncbi.nlm.nih.gov/gene/about-generif

Genes (200):
APLP1 HCN2 DNAJC6 SLC22A17 SNAP25 RAB3A KALRN ADGRB2 CABP1 VSNL1 ENO2 CALM1 CDK5R2 PIANP SYT1 TMEM59L NGEF MAP2 ATP1A3 DOCK3 NYAP1 TMEM151B MCF2L JPH4 CHD5
RUNDC3A NCS1 NMNAT2 PTPN5 SLC6A1 MAPRE3 KCNH3 DLGAP3 CAMK1D CPLX1 ENC1 SYN2 TTBK1 SYNPR B3GAT1 LONRF2 SLC12A5 SPTBN4 PNMA2 KCNJ4 KIF1B SLC8A2 KIF1A PCDHGC5 VAMP2
CACNA1B CASKIN1 NAPB ASPNAT GABBR1 CDK5R1 PHYHIP SV2B DNM1 NPTXR TPPP LGI3 RBFOX1 PPFIA4 KCNA2 CA11 TUBB4A SCAMP5 CPNE6 SCN2B GNAO1 TMEM130 KIAA0513 PHF24 SLC1A2
AK5 NSG2 RAB6B KCNC1 UNC13A MAST1 NRXN2 SYN1 AGAP1 NPTX1 BSN IQSEC3 KCNT1 PNMA8B SNPH NCDN KNDC1 FBXL16 GABBR2 TMOD2 NCAM1 ATCAY CADM3 STXBP1 PACSIN1
ARNT2 SYNGR1 ADGRL1 LYNX1 SV2A GABRA1 APBA1 EPB41L1 MAPK8IP2 SULT4A1 RPH3A SEPTIN3 CALM3 PEX5L GAS7 RIMS3 CREG2 CPLX2 CCK CEND1 JPH3 CHRM1 SCN2A CLSTN3 APBB1
DLG2 DIRAS1 KIF5A GRIN1 PSD YWHAH BRSK1 SEPTIN4 MAPK8IP1 ATP2B3 SYT11 AGAP2 NDRG2 SRCIN1 DLG4 LMTK3 THRA DLGAP1 CADM2 CLIP3 GDI1 SEPTIN5 PRKAR1B SNCB CHN1
GALNT17 SLC6A7 KCNJ9 RBFOX3 BRSK2 RP5-1187M17.10 RAPGEF4 UNC5A KCNS1 SLC6A17 OLFM1 PDZD4 GRIN2A KCNC2 ANK2 SLC17A7 HPCA GABRD ATP2B2 MTURN PRRT2 STMN3 NDRG4 CACNG7 ATP8A2
ADAM11 CAMK2B SNAP91 GPRC5B HPCAL4 CAMK2A STX1B DIRAS2 RASGRF1 KIF3C FAM163B FAM131B ADAM22 IDS MAP1A NFASC ADCY1 SLC24A2 PPP2R2C MAPT SYP FAIM2 PREPL NRGN PITPNM3
